Tcf3
Mus musculus, miEAA, miRTarBase mature

microRNAs (5):
mmu-miR-124-3p, mmu-miR-211-5p, mmu-miR-329-3p, mmu-miR-344f-3p, mmu-miR-362-3p
